# UUUGUAU

Organism: Arabidopsis thaliana
Source: miEAA, miRBase Seed family mature

microRNAs (1):
- ath-miR857
